Set: glycan
Organism: Homo sapiens
Source: Harmonizome dataset GeneRIF Biological Term Annotations
Set type: biological term
Association: gene-biological term associations from literature-supported statements describing functions of genes
Measurement: association by literature curation

Genes (61):
- ACE (angiotensin I converting enzyme)
- ADAMTS13 (ADAM metallopeptidase with thrombospondin type 1 motif 13)
- AFP (alpha fetoprotein)
- APOH (apolipoprotein H)
- B3GNT1
- BAG6 (BAG cochaperone 6)
- BSG (basigin (Ok blood group))
- C3AR1 (complement C3a receptor 1)
- CANX (calnexin)
- CASQ2 (calsequestrin 2)
- CD207 (CD207 molecule)
- CD209 (CD209 molecule)
- CD48 (CD48 molecule)
- CEACAM1 (CEA cell adhesion molecule 1)
- CEACAM5 (CEA cell adhesion molecule 5)
- CHST2 (carbohydrate sulfotransferase 2)
- CLEC4M (C-type lectin domain family 4 member M)
- COLEC12 (collectin subfamily member 12)
- CXCR4 (C-X-C motif chemokine receptor 4)
- DAG1 (dystroglycan 1)
- DKK1 (dickkopf Wnt signaling pathway inhibitor 1)
- EBAG9 (estrogen receptor binding site associated antigen 9)
- EGFR (epidermal growth factor receptor)
- EVA1C (eva-1 homolog C)
- F8 (coagulation factor VIII)
- F9 (coagulation factor IX)
- FUT1 (fucosyltransferase 1 (H blood group))
- FUT2 (fucosyltransferase 2 (H blood group))
- GGT2P (gamma-glutamyltransferase 2, pseudogene)
- HNF1A (HNF1 homeobox A)
- HP (haptoglobin)
- HSP90B1 (heat shock protein 90 beta family member 1)
- ICAM2 (intercellular adhesion molecule 2)
- IGHG2 (immunoglobulin heavy constant gamma 2 (G2m marker))
- IL18 (interleukin 18)
- IL18R1 (interleukin 18 receptor 1)
- IL18RAP (interleukin 18 receptor accessory protein)
- KLK3 (kallikrein related peptidase 3)
- KLRD1 (killer cell lectin like receptor D1)
- KLRK1 (killer cell lectin like receptor K1)
- LGALS1 (galectin 1)
- LGALS3 (galectin 3)
- LGALS8 (galectin 8)
- LGALS9 (galectin 9)
- MAN2C1 (mannosidase alpha class 2C member 1)
- MPPE1 (metallophosphoesterase 1)
- NOX1 (NADPH oxidase 1)
- OS9 (OS9 endoplasmic reticulum lectin)
- PIGB (phosphatidylinositol glycan anchor biosynthesis class B)
- PON1 (paraoxonase 1)
- SERPINA1 (serpin family A member 1)
- SERPINA5 (serpin family A member 5)
- SERPING1 (serpin family G member 1)
- SFTPD (surfactant protein D)
- SIGLEC14 (sialic acid binding Ig like lectin 14)
- SIGLEC5 (sialic acid binding Ig like lectin 5)
- ST6GAL1 (ST6 beta-galactoside alpha-2,6-sialyltransferase 1)
- TLR9 (toll like receptor 9)
- TNFSF10 (TNF superfamily member 10)
- TNR (tenascin R)
- VWF (von Willebrand factor)
